Ganglioside GD1b (d18:1/14:0)
Homo sapiens, Harmonizome dataset HMDB Metabolites of Enzymes

Link: http://www.hmdb.ca/metabolites/HMDB11823
Set type: metabolite
Association: protein-metabolite associations by manual literature curation
Measurement: association by literature curation

Genes (39):
GPAA1 PIGB PIGC PIGZ NPC2 CD1C PIGN PIGT CPTP GBA2 PIGO CD1E PLEKHA8 GLTP CD1D PIGU PIGW CD1B GBGT1 GM2A PIGG B3GNT5 PIGK PIGP PIGQ
PIGL PIGH PIGS GLTPD2 PIGX LBP PIGF CD1A PIGA PIGM PIGV B3GALT5 PIGY PLEKHA8P1
